# tRNA methylation

Organism: Saccharomyces cerevisiae
Source: YeastCyc, ConsensusPathDB

Genes (11):
- GCD10 (tRNA 1-methyladenosine methyltransferase subunit GCD10)
- GCD14 (tRNA 1-methyladenosine methyltransferase subunit GCD14)
- NCL1 (tRNA (cytosine-C5-)-methyltransferase)
- TRM1 (tRNA (guanine26-N2)-dimethyltransferase)
- TRM11 (tRNA (guanine-N2-)-methyltransferase)
- TRM112 (RNA methylation protein TRM112)
- TRM13 (tRNA:m4X modification enzyme)
- TRM44 (tRNA (uracil) methyltransferase)
- TRM5 (tRNA (guanine) methyltransferase)
- TRM7 (tRNA methyltransferase TRM7)
- TRM9 (tRNA (carboxymethyluridine(34)-5-O)-methyltransferase)
